Gene set: TP63
Organism: Homo sapiens
Source: Harmonizome dataset JASPAR Predicted Human Transcription Factor Targets 2025
Set type: transcription factor
Association: target gene-transcription factor associations predicted using known transcription factor binding site motifs
Measurement: association by computational motif search
tumor protein p63. This gene encodes a member of the p53 family of transcription factors. An animal model, p63 -/- mice, has been useful in defining the role this protein plays in the development and maintenance of stratified epithelial tissues. p63 -/- mice have several developmental defects which include the lack of limbs and other tissues, such as teeth and mammary glands, which develop as a result of interactions between mesenchyme and epithelium. Mutations in this gene are associated with ectodermal dysplasia, and cleft lip/palate syndrome 3 (EEC3); split-hand/foot malformation 4 (SHFM4); ankyloblepharon-ectodermal defects-cleft lip/palate; ADULT syndrome (acro-dermato-ungual-lacrimal-tooth); limb-mammary syndrome; Rap-Hodgkin syndrome (RHS); and orofacial cleft 8. Both alternative splicing and the use of alternative promoters results in multiple transcript variants encoding different proteins. Many transcripts encoding different proteins have been reported but the biological validity and the full-length nature of these variants have not been determined. [provided by RefSeq, Jul 2008] (NCBI Entrez Gene Database, 8626)
Link: https://ncbi.nlm.nih.gov/gene/8626

Genes (2500):
H4C15, SPEF1, BMP10, MX1, FCRLB, SERPINA2, OR2W1, GABRD, OR9A4, H2AC11, RNASE12, TARP, ZKSCAN3, SLC22A9, ESD, ACR, DUT-AS1, TBC1D3I, OR2T12, FOXN1, OR2L2, TBC1D3G, PRR23D2, H2BC4, CFAP100,
TVP23C-CDRT4, SSPN, RRAD, PSG6, MRAP2, OR4F17, NXPE3, ALG10B, NPIPB8, H2AC4, KCNK2, OR2L3, CLIP4, ZNF547, PLCXD1, HBB, CD101, YIPF4, WTAP, PCDHB11, OR51S1, GUCA1ANB-GUCA1A, SPANXN1, ASMT, MXRA8,
CSF2RA, ANKEF1, MARCO, TMPRSS11A, RNASE11, LGALS9C, MMP8, SLC22A1, PCSK2, LCE1B, CAV1, GEN1, LCE3C, SLC46A1, TAC4, APELA, GOSR2, ISG20, GNG14, TPSAB1, SPDYA, SLC5A10, TRHDE, PAQR8, ADGRG4,
IL4, OR4E1, POPDC2, FAM25G, ZNF701, EFCAB13, WDR75, CYP2E1, H2AC12, CSTL1, GIMAP6, DYTN, FBF1, DLC1, BDH2, ACSL6, TOX4, NOPCHAP1, CCDC54, CAPN2, REG1A, SS18L2, OR52P1, TRIM49D2, IL17F,
TRPS1, RD3L, ADAM28, LZTS1, IGIP, H3C7, OR2J1, AKR1B10, LIPN, TSHB, E2F4, CALHM4, SLC30A9, IQCJ-SCHIP1, ITM2B, TEDDM1, OR4C6, LAMB4, IFNG, OVCH2, SUPT20HL1, PLPPR2, ATAD1, NAALAD2, PSG4,
OR8B3, TECRL, JCHAIN, OR4M2B, HTN1, DPP6, PNKD, CD109, MYO1A, TRMT9B, CTNNA2, KCNJ12, OR1J4, RAB6C, CXCL13, MOCS2, TTR, PCDHA2, RBM19, DFFA, PEX39, SPINK13, MAS1L, NHLH2, MAP4K2,
GPHRA, OR2F1, ARMCX4, MARVELD1, RNASE7, GMCL1, MAGEB5, DLX4, GAP43, AKR1C1, IL36RN, DPPA3, MRAS, PINX1, CIB3, FCHO2, RPS27A, FEM1C, ADTRP, DDX18, PLSCR5, NRG1, OR13C2, OR6C68, PALD1,
SEPTIN14, P2RY12, ACP3, TNIP3, BTNL8, RPS27, ZNF34, ABI3BP, SPNS1, FUT8, LGI4, WHR1, MRPL24, CCDC60, ZNF41, H2BC12, PPP1CC, COPS6, IFNA21, SCPEP1, ANTXR2, TAS2R8, SELENOP, KIR3DL1, TFDP3,
PTBP2, GRXCR1, MED24, SPICP3, WDFY4, OR13A1, ARHGEF33, MGAM, CDY1, CDY2A, PLEKHM2, LPIN1, GPSM2, ZMYND11, SLC22A12, ATP5PB, UTP14C, STAP2, ZIM3, ADAM15, OR51Q1, IL9R, SLC7A13, MKRN2OS, KLHL4,
OR2AP1, ZNF202, KRTAP4-5, KRT39, LY96, CATSPER1, TSC1, TCN1, ATP6V1B2, BFSP2, FGF12, FAM222A, RYBP, OR52K2, ZNF286A, KRTAP10-11, MUC7, TPO, SUPV3L1, COX8C, GJA9, DEFB103A, TBC1D3, TBC1D3B, FBXO27,
TBC1D3K, ANKRD37, LCE1A, GSTA1, PDXDC1, CFHR4, SLC25A6, PTTG2, REPS1, KIF5A, NECTIN4, KCNF1, IFI16, HEPN1, ASDURF, DESI2, ZNF429, MED7, CPB2, MYH8, PRDX4, ADGRL3, STOX1, TMEM126A, CRYAB,
VPS50, LRRC2, RNF14, DEFB121, SLN, IL1A, RLIG1, GOLIM4, DMXL1, DDIAS, SBF1, LNPK, CIBAR1, LYZL1, CLCA2, TDRD6, PDE1B, ABHD2, TMEM244, GTPBP8, CASP5, TMPRSS11B, ILDR1, CATSPER4, CENPVL1,
LPA, TRMU, AHSP, KRTAP27-1, LYVE1, OR2AK2, CPLX4, GLDN, PDE8B, DNASE1L3, KRTAP5-7, TXNDC9, XAGE1A, OR6M1, PLEKHO2, SCAP, SLCO1B1, SMIM21, SLC25A52, SEH1L, GRN, OR5D13, DPEP1, PMEL, CYP11B2,
KNG1, CAVIN4, IGSF8, TET1, SLC44A1, OR2C3, OR1J2, ADGRL4, TRIM6-TRIM34, BPIFA2, OR2L13, IQCJ, BTLA, CETN1, RBBP7, PRADC1, DNAH17, SENP8, S100A7A, ARMCX5, CARD6, SMCO3, APOD, KRT7, OR10D3,
OSBPL9, FAM117B, CFH, OR10G4, ZNF578, SAA2, SCNN1B, LCN12, ESYT1, ZC3H10, SPOCD1, KRTAP16-1, INPP1, TBC1D3L, DMPK, MROH9, CTDSP1, BMX, COL28A1, TNFSF13B, TAS2R7, UBXN10, ARL17B, LURAP1L, TMOD1,
EID1, AKT1S1, EIF4A2, SWT1, VN1R2, TSPO2, DMRT1, ZNF566, PTP4A1, XCL1, SOSTDC1, SNCAIP, SLC35G1, TMEM123, PSMD8, MASTL, ZNF221, OR8D4, KCNE1, OR5H14, OR5K4, DDX20, CPNE1, KLRF1, KLKB1,
GCNT1, IL17D, PCYT1B, KRT40, PSMD1, ZNF543, SYT12, FPR3, LPIN3, SPATA31A1, SPATA31A7, SPATA31A5, SPATA31A6, SGPP2, CPAMD8, INSC, MINDY3, LRRC28, TTC23, POLR2M, HVCN1, KRTAP19-8, PNLIPRP3, PTGS2, SLC6A14,
TLR3, CMTM7, NR2C2AP, SOD3, HMGCR, ADGRA1, CDPF1, HABP2, GPR87, AKNA, CCDC190, TMC3, OR5K2, FKTN, SACK1B, OOSP4B, FMO4, TBC1D23, LRRTM2, ANO5, RDH12, ZNF45, CDC42SE2, STEEP1, CEP41,
CLHC1, SNX31, ARL11, ZNF589, TRIQK, CCR6, DHRS7, YIF1B, TMEM168, SRRD, HPS4, RNF224, GRM1, GTF2F2, KRTAP19-3, MRFAP1L2, PPP1R1B, HIGD2A, NOP16, SCGB1A1, COPS5, OR6B1, TRAF3IP3, GCSAM, FSHB,
LGSN, STATH, OR13C5, CEACAM19, KDR, DOC2A, VSTM2B, VIPR1, ZNF212, ADAT2, SH3BP5, LCE3B, LSM5, LYPLAL1, ASCL4, SEMA4B, MCMDC2, DENND1A, OR52R1, KLC3, TRIM64, TGM4, WDFY2, PTRH1, GPR160,
POLH, KXD1, NMS, BCL11B, CA4, SRRM5, NUAK1, NOBOX, LNCOG, SPDYE14, PAX5, CSNK2A3, TXNDC2, LRRTM3, SCAND3, OR10X1, NFIB, PTPRF, RNF138, KRTAP9-7, CBFA2T3, OR5C1, VRK2, RRAGB, LMO3,
BZW1, ATP5MGL, NME9, SLAMF7, XDH, LYPD6, MMP19, KIF1A, PLA2G12B, ANKUB1, OR5AC2, NFIA, FAM9B, ROCK2, EDA2R, DEFB127, CBR1, KIR2DL4, COPS4, PCLO, CRYGB, KLHDC3, OR4A16, FAM240B, APOBEC3H,
GP2, SOS1, ROPN1B, IGSF6, PHF8, ZFAND2B, DNAL1, GSG1, ENAM, TIAM2, TVP23B, OR4C13, BTBD19, ITIH4, CNNM1, GAL3ST3, CYP4A22, TFAP2B, MGAM2, LRRC39, C1D, NCBP3, PRDX5, RPL7, RAB6D,
SDSL, PRPS1L1, MYO15A, TBC1D30, CLINT1, SLCO2A1, OR9K2, RNF144B, LACTBL1, DEFB114, NXF3, CEACAM21, ZBTB40, MIS12, MINDY2, SOCS5, P2RX3, ESCO2, SARDH, PCDHB5, CRYGA, NIPSNAP2, CD81, C8B, MRRF,
RBM18, PPY, DSG1, DOK2, ELK4, MS4A2, DCAF8L1, IGHMBP2, MRPL21, NLRP9, HEXIM2, BMP5, GK3, ZNF613, CFHR3, SAXO5, FGGY, SUFU, TMEM204, ENPP7, ITGAM, UGT2B28, NEIL1, GIMAP2, COL10A1,
OR4F15, ITM2A, ABCA13, NECAB3, MECP2, CCNY, SPON1, MAPK11, NPIPB3, NPIPB4, KANSL1, TATDN3, LANCL2, CUBN, ARHGEF5, TLR4, ISG20L2, PLAAT1, STX7, GJA10, CDADC1, FLII, WSB1, TMEM67, OR2T8,
LCE1D, COL3A1, COPE, GPR55, CHID1, RTL8C, CCDC150, FAM240C, ST3GAL5, CFAP144, TMEM8B, FOXS1, TDO2, CD82, P2RY4, CCDC73, AKR7A3, AKR7L, MYOT, MMP26, UTP6, GFM1, RAB39B, ARHGEF6, MSRB3,
ERC2, CDC14A, RNF225, ZNF705G, RNF19A, PPIF, TCF21, KRTAP20-4, STRADA, CDC37L1, ATP5MG, LCE3D, TCEAL6, TRIM64B, SOX17, HSFY2, PAFAH1B2, POLA1, LCE2D, GPATCH1, SSU72L1, SSU72L4, TRAPPC6B, NLRP10, OR5M11,
ZP4, VIT, TAOK2, TMEM14B, XPOT, PKMYT1, FUT9, OR8G5, PCDHB14, OR4K13, MT1A, CELA2A, OR2T5, SUMO1, LRRC74A, TIGIT, PARD3, NSG1, CD300C, ANGPTL3, SLC40A1, RGS18, NPFF, PDLIM5, NBPF6,
FGL2, SP140, IP6K3, UVSSA, SLC38A12, CAPN10, UBE2C, OR13D1, LIX1, SSR4, CACNA1D, SLC34A1, SLC37A1, DSN1, OR4D2, FRMD6, ARID5B, ORMDL3, CEACAM16, CLEC1B, AMY1B, METTL25B, ZNF559, FCGR1A, CAPN12,
H2BC14, PSPC1, SON, MYH15, OR2T11, NCF4, ZFYVE28, CDH9, STRA8, FGFBP1, FMC1-LUC7L2, PCDHGA6, IL20RB, GLE1, DEFB104A, NOTUM, VCY1B, ROBO2, DDAH1, DAAM1, IFIT3, UQCRFS1, REDIC1, CCL13, ZNF479,
CHCHD4, TMEM43, ZEB2, STEAP3, CAMK2B, CPLX2, NPIPB12, BBS2, KRTAP10-8, CNRIP1, EHHADH, MIPEP, MAMDC4, SPRYD7, ZBTB8B, KRTAP13-4, HGS, PLXDC1, TMEM52, ACP2, ZNF639, TRO, RAB43, KLF5, C1QTNF7,
OXLD1, SERINC2, GRIA2, FOLR2, NOX1, PPP4R3B, SLC16A4, PMPCB, TCIM, UMOD, ANKRD20A1, MARCHF7, FUNDC2, LIFR, NUDT15, MUC20, OR52E1, TYW5, MAIP1, OR2L5, USP20, CEACAM4, ARL14EP, SHISA3, TIGD1,
GLRB, CREB5, AGXT, LPCAT3, MGST1, BBX, PDSS1, PSMD7, MPP2, PPP3R2, OR10Z1, IL36R, NCBP2L, TNFSF11, MEPE, USP15, SEC61A1, DEFB132, ZNF226, SULF1, VCF2, TAS2R39, JAKMIP2, KLF7, OR52B4,
MRPL42, TMEM35A, COQ10A, FBXO25, ALDOC, DEFB113, OR51A7, PEX26, OSGIN2, TRIM55, LGALS9, C1QTNF1, MAP2K5-DT, CD163L1, DNAJC15, KIF20B, MROH7, MAGEB18, LOC101928965, RPS13, CSRP1, IGF2BP1, IDI2, ARTN, ZSCAN12,
SYCP2L, SGCB, IFNA16, KLF14, CYBC1, IAPP, GHR, ZNG1B, SGCA, TMPRSS11F, OR5A1, TMEM128, FSTL5, KRR1, FAM227B, G6PC2, DSG2, CRYBA1, OR51V1, TMEM91, IL24, TXLNG, RABL2A, KIAA1210, ALYREF,
LRTM1, TMEM260, RUBCN, SERPINA9, UGT2B10, PPP1R15A, TSPAN8, IL12B, CHD1L, PIGT, RBMXL2, LAMP1, EIF2B5, DYNLRB2, LGMN, SPSB4, MRPL10, LRRC46, GDPGP1, TRIM74, ELAC2, CELA3A, SPRR2E, ZNF614, OR52E5,
PMS2, AIMP2, UHMK1, PRAMEF12, RAB33B, KIR3DL3, ZSCAN30, NPL, CFI, FRZB, ETV6, TRAPPC5, ZSCAN16, LAMB3, BEX4, SUGCT, AOC1, FIP1L1, PTRHD1, POM121L12, CBLN2, CORO7-PAM16, OR2M4, RPS6KC1, HINT3,
RPP14, HTD2, ITGB7, BPHL, APOH, IBSP, LYAR, ZBTB49, TMEM276-ZFTRAF1, COL12A1, DIRAS3, KRTAP1-5, REM1, ZNF718, LMO2, KDM3A, GALNTL5, RFXAP, MRPL17, WBP2, PRAM1, SLC10A6, LIPK, CARD14, SERPINB13,
YIPF5, TAS2R40, PSMC3IP, DAB2, BPI, TYW1, HECTD2, COX20, SSU72L2, FSCB, STXBP5L, MCCD1, TMEM14C, MYRFL, DIAPH3, DEFB107B, SMIM42, TNFAIP3, HSD3B1, OR1D5, OR5T3, IL26, FANCG, PXDNL, ZNF160,
EVPL, PCSK5, LDAF1, SYT14, RIPPLY2, MSTN, CPXM2, RTF1, CD274, IFNA6, OR8H2, CCDC61, MLXIPL, CCR7, ARL6, ARHGAP8, ZNF317, ASB9, CD8A, STAT4, OPN3, ZNF440, F13B, OR12D1, SLX4IP,
SEPTIN8, ZNF681, PIP5K1A, ZNF24, KBTBD11, CNGA2, SSBP1, A4GNT, EFHC1, PIN4, VSIG10L, UNC45B, HEMK2, ANO4, FHL5, KLHL10, WRNIP1, LEUTX, OR10A5, ALPP, INIP, SIKE1, LRRC37A3, CNGB1, RPTN,
NMT1, PRSS38, CLEC1A, CALB1, UBR1, IMPACT, CUZD1, USO1, NR1I2, TAS2R9, NDRG1, CATSPERT, SDHAF4, TPGS1, CEP85L, H3-3B, IL7R, SLC25A48, NOL8, AGO1, KLC4, KRTAP20-2, F8A1, F8A2, OTOGL,
LY6K, GALNT11, SYCP2, BEST3, CSGALNACT2, KCNN4, KCNK5, SSBP3, PCGF5, PIK3AP1, C2CD4A, IKBKE, RNF212B, SLC25A37, DSPP, DCANP1, OPN1MW3, SPATA46, A2ML1, IFT122, TCP11L2, CNTN6, LCA5, OR4F6, COBLL1,
VN1R1, ITIH6, SMCO2, ZNF431, AUP1, HTRA2, BCAM, DRAM1, MUCL1, SAMD7, IL2, GIMAP1, GIMAP1-GIMAP5, ADAMTS13, NEIL2, BLID, TMEM39B, CARD16, PCDHB8, BATF3, KIF20A, GAB4, CYSLTR1, GPR88, IL21R,
ZNF726, TMC5, KLHL38, LACTB, SSX4B, AKAP4, GOLGA6L2, OR4S2, ZBTB33, OGN, NHLRC1, ERVK3-1, ZNF586, GNPAT, FSAF1, VTA1, PSMF1, ADGRE2, SCHIP1, RAB2B, CFAP299, ABHD12B, KPRP, SNRNP27, LRRN3,
SEC22A, TACR1, TRIM43, HOOK3, NLRP1, SH3BGRL, OR6C75, MAGED1, PARP8, ANK2, MUCL3, OR52E6, FMO3, LRRC27, ELP6, CLEC12B, IL1R2, ALDH8A1, FABP5, BCL2L2-PABPN1, ASB4, GHRH, KCTD18, HLA-DRB5, SNAPIN,
SAA2-SAA4, AK8, CLN6, TGDS, FRRS1, CRELD2, NOP53, XIRP1, STN1, ZNF324B, RNASEH1, BMPR1A, STEAP2, DOK1, CCDC91, CAPZA3, PLCZ1, STK32C, OR51E1, SLC17A4, SRGN, NAGK, DMD, TMSB10, PACRG,
ATP10D, TBX19, PCDHA3, TNNT3, HERC3, EXOC6B, ANKRD13A, CCT7, OCSTAMP, PCDHGA8, GRAMD4, ABRACL, DDX56, LIPC, ARL13A, MSANTD3-TMEFF1, EBLN2, PCSK1, NPPC, SLC16A5, CAMSAP2, CD180, SLC26A7, SPINK14, VPS52,
RPS18, XIRP2, TSSK3, IL15, RMDN2, CAMK1G, KANSL3, FER1L5, GPR142, BCO2, ECHDC2, HTN3, SCOC, GARIN1B, LCE3E, OSMR, SPTY2D1, STRA6, FANCB, H2AZ1, CRBN, MTRES1, OR10AG1, SLC3A1, LINC02268,
TRIT1, IGFL2, THAP6, GLYATL1B, STOML3, GPR85, HSD17B4, DOK7, FRMPD4, LOC100996750, ZNF708, ADPRH, OR8B2, BACC1, APOBEC3A_B, TRIM24, FANCC, HYLS1, CDCA4, FOXR2, GHRL, MGAT4A, OR5AS1, IDH1, OR52E8,
HTR3B, GOLGA6L4, ENPP6, PDE11A, TARS2, MEF2C, RCE1, MBD3L5, AP1M1, FER1L6, MRPS24, BROX, SPMIP9, ISCA1, STAB2, RPS4Y2, ING3, RXRG, MSR1, OR5D16, SART3, KNSTRN, CTSK, DIO3, PON2,
APPBP2, ZNF738, PCK1, CYP39A1, MRPL13, DGUOK, ZFX, PSMA8, ATP6V1B1, GRXCR2, CCDC121, PLEK2, ACTBL2, CYP1B1, NOTO, OR5AK2, OR12D3, DEFB128, COG3, ZNF626, PPA1, ZNF484, NFIX, PYDC5, TRIM14,
ARK2C, COX7C, ZNF85, MCAT, ZNF678, SRPRB, CUTA, ARHGAP30, ABLIM3, PTAR1, MYOF, CCL8, CXCL8, CACNA1C, CLRN3, MBNL1, TSNAXIP1, DECR1, TPD52L2, SEMA4G, AAMP, SNRNP40, ZNF233, TAF11L2, ZNF224,
CTNNA3, CDH11, KLRC4-KLRK1, IFNA2, CALU, NCAM1, BPIFA3, PLCB1, DUS4L, TNFSF18, TAF11L7, TOMM22, TUBA4A, MORN3, SCN3A, PMVK, SLC1A4, BPY2B, BPY2, OSBPL2, RPL4, TAS2R1, SLCO1B3, NPIPB13, NDN,
ETV3L, FUT6, CFAP91, GCDH, EDEM1, SFXN1, YIPF6, FRMD7, ZNF470, RTP1, MTX3, THBS4, ACO1, FAM246C, FAM246B, ZCCHC8, LARS2, OR56B2, IL20, MATR3, KRTAP5-1, TSLP, STARD10, FCRL5, NANOGNB,
RBBP6, ZNF587, CLASP1, OPN1SW, ZNF813, OR8G1, G3BP1, OR11H2, IFTAP, DNAJB7, TET2, UGGT1, ZBTB20, RAB3IP, F11R, CPE, PNPLA1, MBNL2, P2RY8, MCHR1, ST6GALNAC2, MRPS6, SLC5A3, RRAS2, SERINC5,
PPDPFL, PGBD1, RGSL1, OR4X2, FAHD2A, SEPHS2, NUMB, TRAPPC6A, DCT, TAX1BP1, ST20-MTHFS, PEX5L, IFITM2, CLDN4, CPED1, DUSP10, LIF, HLA-DMB, LMF2, SV2B, GPR22, OR10A4, LCE6A, DLK2, CWC25,
RTL8A, MYH10, STARD6, TPRX1, AMTN, OR2AJ1, INSL5, GPR149, CYGB, ZBTB11, LIPM, DAGLB, KDELR2, OR10A7, ZNF197, ACSL5, TSPAN1, HSPH1, HSPD1, NR2E3, MZT1, CRYL1, TTPAL, BPIFB2, IL38,
CSTA, GPR37, RTL8B, CHD9NB, IFITM1, CLCA4, GPR45, FTCD, CD163, OR2B6, DCAF8, SRC, AGR2, OR13J1, TAFA1, NOX4, CCN4, ITGA9, FUBP1, DNAJB4, GIPC2, SPATA12, PDCD2L, CDK12, STAM,
NIPAL3, CARMIL1, ETF1, MYL3, PUM1, ST7L, TNF, PI4KB, SCML1, WFDC1, ANKRD65, TRMT112, CHCHD5, NUDT10, LITAFD, FGG, ORAI2, ZNF471, SHLD1, UBAC1, CPXCR1, R3HDM1, ZRANB3, MYSM1, SERPINE1,
SLMAP, OR6C74, BBC3, USP48, AMZ1, LMBR1, BLNK, ZNF646, ZNF668, CYP26C1, ZNF575, CDH10, TSR2, LYZ, FCER1A, RFPL4A, GSTT4, PPP1R36, CD1C, PI4K2A, PDPK1, CTSS, BCAP29, ARHGDIB, PTBP3,
LCE1C, ASNS, COL5A2, CEP192, EPHX4, CROT, LRRC8D, OR52D1, AAR2, CCDC87, CCS, PLA2G5, EEF1A1, ZCCHC13, MYC, PNLIPRP1, MITF, MEA1, VCPKMT, ICAM4, SCN7A, ARF1, NYAP2, CMC4, MS4A15,
LEPROTL1, PLEKHA5, FANCI, KLRC1, FOXO4, LRRC8C-DT, OR8K1, PLEKHM3, TP63, TXN2, OR10G6, SMPDL3A, COPS7A, LGALS3, UQCRC1, FAM90A10, FAM90A19, OCIAD1, NOTCH2, RGMB, C1QTNF9B, ALKBH3, TIPE2, TNFAIP8L2-SCNM1, OR11H7,
TSPAN7, SULT1C4, BUB1, HOXC8, KHNYN, TG, KCNS1, NUTM2F, TUNAR, CUL4B, PLAT, DDB1, HSF2, TXNDC8, NR4A1, ZNF189, MRPL50, HSD3B2, OR8A1, ZNF93, SNAPC5, HAO2, BIRC6, CREBL2, CD200,
AP2A1, DMAC1, PPP4C, COL16A1, KLK9, OR14J1, CCAR1, SPACA3, YKT6, SLC60A2, FSHR, REP15, YWHAQ, CCL18, KRTAP11-1, IST1, PCDHGA1, SPINK7, ZNF660, IFNA13, DRC8, BHMT2, ELOA, PRKCSH, SELENOH,
GPAA1, ERBB2, OR4D10, ZPLD1, RETNLB, SRP68, TAS2R38, SYNE2, LRRFIP2, USP40, GPR33, ZBED8, AFM, TM9SF4, OR5D18, KLRK1, ACKR4, OR5AR1, CASP12, SDHAF3, LTA4H, EDRF1, OTUD6A, DAB2IP, ZNF880,
AGMO, ATRIP, PIWIL2, RBAK-RBAKDN, TTC21A, TINCR, LPCAT4, OR4E2, NECAP1, H2BC5, HLA-F, RNF133, GARS1, FUCA1, PEX3, ZNF136, PFKFB2, PGM1, ANGEL1, TEX13B, KPNA2, LGALS8, DLST, DDX49, UROD,
TMEM25, OR10H3, TRIM13, EML4, DLGAP3, LSMEM2, ZNF835, DNAJC5G, TJAP1, EVI2B, SCP2D1, NBEAL1, CSHL1, IRAG2, SPMIP1, ATAD3B, CALML6, BAG3, AMBP, NRM, RPRD2, TRABD2A, ORC5, RBP7, SSUH2,
RFX7, PANK1, PQBP1, DNASE2B, CTXN2, GABRA2, TRUB1, RHOT2, TGFBR2, BORCS5, KIF24, NUDT2, PPP1R7, CTSA, CWC15, COL20A1, NIFK, UBTFL1, ADCYAP1, PROX1, BAIAP2L1, OR2T10, ASB14, EPHB6, TERF1,
XRCC1, TBCE, SPRR4, DOCK8, WARS2, PTP4A2, GPX2, SPACA7, RSPH1, ZNF326, RER1, DHX8, ATXN7, R3HDM2, CFC1, MYBPH, JMY, DMGDH, CRTAM, CLTRN, NR1H4, PPARG, FAM156A, RXFP1, DCAF11,
THSD4, CABS1, RAB18, CEACAM7, FRMD4A, OR5P2, SSX4, PIK3R3, LIG4, ABHD13, KIR2DS4, TMEM181, CTDP1, BPIFC, PLS3, SFT2D2, OR5L1, SELENOM, GNRHR, OLIG1, ADAP2, TEFM, KHDRBS2, GSTT2, ACER1,
KRTAP10-7, PSG9, TANC2, FLG2, OR2S2, PYGO2, SYF2, PI16, HSPB8, AARSD1, VPS13A, TRPM3, TRIM31, POLK, CLDN24, OOSP1, MAST4, SMIM10, NR4A2, HMGB1, PCDHA12, CDC37, LRP5, ARSD, KLK10,
CRX, USP7, ACADM, LLGL1, RASGRF2, LRRC49, GUCA1C, MGME1, C1GALT1C1, GTF3C1, EXOC3L4, EXOG, TGM3, G0S2, RNF17, TMED10, SERPINA12, PPRC1, ADGRE1, CCDC62, BRDT, IGFBP5, FOXD4, MSX1, OLIG2,
URB1, KBTBD6, PRPF40A, IL31RA, PTGER2, PLXNB3, CUL1, ADCY8, SCAND1, GIMAP8, LSM10, FAM24A, KRTAP9-2, TRAPPC13, SHLD3, LINC02210-CRHR1, TRIM48, TP53I13, CHMP2A, FAABTP, F2RL2, DYRK1A, DHX38, IL1RAP, FATE1,
GNA15, IGFBP3, OR13C9, SLC9A5, BDNF, STON1-GTF2A1L, CES1, PAIP2, JCAD, KAT14, BCL2A1, H2BC15, MUC15, CNFN, PAX4, SLC7A9, HSPB2, PDK2, RPA3, ACSM5, PLD6, RRH, CHMP4B, TSPAN14, KLHDC7A,
ZDHHC18, CCL15, FOXK2, ATP2B4, MOB2, BTBD9, C1QTNF4, EIF3M, OLAH, SOX2, IL34, AWAT1, DNAJC10, KRTAP2-2, ADORA1, WDR76, MFAP1, ABHD17C, YY1, BLOC1S2, CADM2, TBCA, ACCS, COX11, STXBP4,
CATSPER3, KATNAL1, DSG4, CYLC1, PWP2, TRAPPC2L, TMEM174, BTN3A3, MS4A10, DNAH10, TMEM259, MYBPC1, DDTL, COPS3, ZWINT, OR2T1, SFXN3, LRRC63, HNRNPUL1, FCGBP, ACP7, DYNC2H1, PPCDC, TAS2R19, C5AR2,
GLMN, NAMPT, SAMD9L, SULT1B1, DCLRE1B, TACR2, XKR3, LY6S-AS1, MMP1, ZNF513, TPST2, HTATIP2, CLN8, TEX19, TAF5, ZNHIT3, CFAP107, ZIC4, OR5D3, ABHD14A, FXYD2, TMPRSS13, KRTAP5-4, ACSM3, MCEMP1,
PIK3CA, PLK5, IRF7, ZFPM1, BSND, SIAH1, PCDHA13, SGCZ, APOBEC4, PATE2, CHRM3, CES3, ASCL3, EIF1AY, RAB9A, CSE1L, ATP6AP2, GCGR, NUDT19, SOX6, C1QC, IL2RG, CCDC25, FAM171B, NKX2-3,
STT3A, GULP1, OR10G9, TPD52L1, SERINC4, BLACAT1, KLHL27, CFAP73, DYNC1H1, ZC2HC1C, OR4F29, OR4F21, OR4F16, ACAP1, TBC1D16, ZNF397, UNCX, CENPH, OR4D11, CLK3, OR52B2, CHLSN, OR10A2, SCRG1, ZNF132,
MS4A3, SELE, UNC13C, RETREG1, MGARP, CYP2F1, LIPF, TMTC1, MED6, HDGFL1, BEX2, CSF3, SMIM31, CRISP1, GPS1, OR56A4, WDR38, CORT, GPR15LG, ALDH3B1, GSTA2, OR2G2, MED14, RBSN, ABCC11,
PFDN5, SRSF9, MFSD6, WDR1, CDH6, BTBD8, FOXL2NB, FOXL2, SLC2A10, MTFP1, HSP90B1, PPP2R2B, TRIM22, MLKL, CASP10, RNF217, H1-2, RTL9, PSEN2, LIMD1, MSLN, NUDT13, SPPL2B, LSM7, SGCG,
BUB1B-PAK6, KRT20, RIOK2, MSANTD5, CLEC9A, ABCB8, BRK1, OAT, CCDC18, NEXN, SLC46A3, SHROOM3, ZMIZ2, FAM209A, CENPS-CORT, SEC23B, ACBD7, CCDC24, CNGA3, TLR8, GOLGA6L6, GOLGA6L1, GOLGA6L24, GOLGA6L26, PLPP6,
GKN2, TXNL4A, SPMIP7, RPS27L, PPP1R2B, OR4D6, OR1E1, FMNL1-AS1, ARHGAP44, WFDC11, KRTAP19-7, CD300LD, PDP2, ALPK2, OR7E24, FOXN4, KLF9, KCNK4, BAD, MCC, PPFIBP2, LSG1, DPH3, OXNAD1, ADCY10,
SRMS, SLC25A16, TNK1, OR6N1, POGLUT3, RBPJ, DCAF4L2, RCN3, DMRT2, CARD18, SERPINB8, PARM1, ACOX2, ZBTB10, NUDT12, RABAC1, TIAL1, SFXN5, ZNF407, SGSM2, SUCO, SGK3, DSCAM, H2AC14, FBXL22,
GPR65, ZNF786, RERGL, EAPP, MAPK1IP1L, SLC39A10, UBR2, SCEL, ZNF485, NBDY, CLUL1, RASGEF1B, IL17B, UBR4, KRTAP15-1, IDH3B, GET1, FRMD5, P2RY14, DDB2, STX4, INPP4A, UNC80, ZNG1F, NEK2,
EXOSC3, FCGR2B, FCGR2C, PFDN6, PHKA1, LDLRAP1, PRLH, BAZ2A, MRPL37, UTP11, CIMIP4, CLDN12, UGT2B17, PHLDB2, SMIM30, OR9A2, ABHD16A, OR4A47, PRDM4, IRGM, JTB, CHORDC1, MCRS1, PRPF40B, KRTAP19-6,
CALCB, IFI44, BDP1, ARMC8, DEFA4, OR2B8, MPP7, ARMCX3, ASB18, AVL9, CEP152, TECR, ERCC5, CERS6, PSMD9, GID4, ATPAF2, C1QTNF8, DRD2, HS3ST3B1, CENPM, SMIM45, SETD4, CA5B, DGAT2L6,
ZNF200, LRRC56, PSMC2, DORIP1, RAB40C, MLPH, WDSUB1, TRAT1, RPL21, ITIH1, OR8D1, CT45A10, CCM2L, RBM41, VN1R5, ZBED2, TXK, OR1R1, OR11L1, IBA57, PADI3, POC5, NXPE1, NXPE2, TRAPPC2,
EIF4E2, OFD1, ZMYND10, CASC3, CCPG1, PIERCE2, ZNF550, ISLR2, RCBTB2, CEACAM6, FXYD1, SEMA6C, VCY, H3-5, OR2J2, TMEM167A, OR56A5, WDHD1, SOCS4, SUN5, RTN2, ASRGL1, KRTAP5-2, OR51A4, HBP1,
DPP10, RBM27, SMAP1, CNNM4, SPRTN, NUP210L, LDHD, SLC47A1, OR6C6, ACTR5, BTG2, OR10G8, HELLS, ZFP41, DEFB129, NSRP1, LYPD5, ZNF283, TBC1D3E, STPG4, TCAF1, MRC2, NDST1, KCTD16, GTF2H1,
HPS5, SKAP2, SPEG, DOCK2, GLI3, PRAMEF26, CMTR1, NCS1, BECN1, MGLL, CEBPZ, NDUFAF7, SULT2A1, ANAPC11, HTR2B, EME2, SNX16, WNT16, SKA3, MRPL57, DUSP22, HCAR2, DLGAP5, ZFP64, RSKR,
OR1B1, NEU3, SEMA5B, NBPF4, CHRNA1, GAR1, UNC13D, MRNIP, GIPC3, OR4P4, PRR14, TMEM87A, PGAM4, NUP54, TDRD1, LONP1, KLF6, SACK1A, COQ10B, WBP1L, MECOM, STAT5A, RHOF, PIGBOS1, FCHSD1,
NFKBIB, SIRT2, SDF4, METTL5, UBE2D2, SMCO1, DPM3, ADAMTSL1, POF1B, NPIPA5, NCOA7, TMT1A, ZSCAN26, APH1A, CCR2, SPRR2A, H1-5, ANAPC2, SSNA1, SERGEF, HSFX4, CEACAM8, NIT1, PFDN2, TFB2M,
AFF2, SWI5, PATE3, FCRL1, TAS2R30, ADAMTS5, BTNL9, NHS, PPIP5K2, GIN1, ZNF561, NOX3, CHST11, PPP6R3, WDR72, SLC25A26, LUZP1, CAPN13, DCLRE1A, NHLRC2, PIGV, H2AB1, H2AB2, PLK2, TMEM102,
RIMBP3B, TBC1D24, TEC, URI1, SOFU1, NDC1, CCDC149, SUCLA2, ARL5A, CPHXL2, OR2T4, ZNF638, OCLN, ADD3, NGLY1, CNTNAP3B, CNTNAP3, ABCA12, ACTR6, STS, MAU2, CYP26A1, LYN, PDCL3, DDX59-AS1,
RGL3, MUC17, TLR10, WDR35, FAM221B, PIGQ, NHLRC4, LINC02610, OR2A7, PRELID3B, METTL17, LYRM7, LHFPL7, PRRG2, KCTD11, UBE2Q2, FAM174B, IRAK4, PUS7L, LEFTY1, CR2, OR56B1, TRIM26, ISY1-RAB43, IRF2BP1,
PLAC8L1, CFAP77, DHX34, NPHP1, AAK1, YPEL2, GATM, AFG2B, GCNT3, RPL37A, RPL18A, H2AL3, SIRT5, HERC1, LAMTOR3, RAB17, RBP4, LYRM9, SLC19A1, APLN, GLYATL2, MAP3K19, FBLN1, MYH13, SLC27A2,
TMSB4X, REG3G, MREG, VCX, KBTBD8, CLDN23, OR5B3, ACP6, AKR1C2, UGT3A1, PLGLB1, SCG5, NFAT5, CHI3L2, H1-3, CCDC180, NR2F2, PICALM, ATP1B1, TXNL1, UGT2B11, TMPRSS11E, BBS1, LCE1E, ARID1B
